CBX2 (chromobox 2)
Homo sapiens, DoRothEA, low-confidence levels D and E

Confidence scale: A (highest, curated) to E (lowest, predicted from motifs or co-expression)

Confidence D, positive mode of regulation (448):
ABAT, ABCG1, ABR, AC000067.1, AC000095.12, AC007249.3, AC011738.4, AC013467.1, AC062017.1, AC092687.3, AC099552.2, ACACB, ACOT12, ACOXL, ACP7, ADARB2, ADCY9, AHRR, AIF1L, AK8, AKAP12, ANK1, ANKRD6, ANKS1B, ANO1,
AOPEP, AP000289.6, ARHGAP8, ASNSP6, ATF3, ATL1, ATP11AUN, ATP2C2, B4GALNT3, BARHL1, BARHL2, BBS2, BMP6, BTBD9, C19orf12, C1orf216, C3orf70, C5, CABLES1, CABP1, CACNA1A, CACNG4, CAMK1D, CAMTA1, CAPZA2,
CARD14, CARS1P1, CAST, CASZ1, CATSPERE, CCDC110, CCDC40, CCDC73, CCND2, CCNE1, CCNJL, CD6, CDA, CDH23, CECR2, CELSR1, CEP41, CFAP43, CFAP46, CFAP74, CGNL1, CHD7, CIB4, CIROZ, CLCN1,
CLDN14, CLDN23, CLDN5, CLYBL, CMTM7, COL4A2, COL5A1, COLEC12, COX20, CPM, CRACD, CRISPLD2, CRYBG1, CSMD1, CTBS, CTD, CUEDC1, CUX1, CYCSP38, DCAF13P1, DDX4, DENND2A, DENND2C, DENND3, DIP2C,
DLGAP2, DLGAP4, DNAAF1, DNAH10, DNAH14, DNAH17, DNAH2, DNAJA1P6, DPP6, DPRXP2, DPYSL5, DRGX, DTNB, DUSP22, EBF1, EBF4, ECT2L, EFHD1, EHMT1, EIF4E3, EML1, EML6, ENAH, ESRP1, ETV5,
EXTL3, FAM107B, FAM178B, FAM43B, FARP1, FBLN7, FBXO16, FER1L5, FGD4, FGF9, FHAD1, FHL1, FIBCD1, FLT4, FRMD4B, FRMD5, FRMPD1, FRY, FXYD6, FYN, FZD3, GARNL3, GATA4, GFPT2, GJC1,
GLIPR2, GLT8D2, GMDS, GNAL, GNAS, GNAZ, GNL2, GOLM1, GPM6B, GPR155, GRAMD2A, GREB1, GREB1L, GRHL3, GRK4, HDAC4, HIVEP2, HMCN2, HNRNPLP1, HOMER2, HSBP1, HSPE1P24, HTR3B, IFFO2, IGDCC3,
IGF1R, IKZF3, IL17RD, IL34, IL6R, INPP5A, IQSEC1, IRAG2, IRF4, ITSN1, JAZF1, JPH3, KCNAB2, KCNN3, KIAA0319, KIAA1217, KIAA1549, KIF25, KIF26B, KIFC3, KLF14, KNDC1, KRTDAP, LAMC3, LBX1,
LEMD1, LHX4, LHX5, LIMS2, LINC, LINC00424, LINC00895, LINC01567, LINC01586, LINC01740, LINC01987, LINC02035, LINC02054, LINC02145, LINGO1, LITAF, LMF1, LNCTSI, LOXL2, LRP2, LRRC36, LRRFIP1, LRRK1, MAN1C1, MAP7,
MARCHF10, MATN2, MCF2L, MDGA1, MEGF11, METAZOA_SRP.111, MGAT5B, MIR153, MIR3667HG, MIR4306, MIR4418, MIR4714, MIR511, MIR6731, MIR9-2HG, MLYCD, MSI2, MT4, MYBL1, MYBPC1, MYH11, MYO1E, MYO5A, MYOM1, MYPN,
NAV1, NAV2, NCR2, NELFCD, NGEF, NIPAL4, NKAIN1, NLRC5, NME5, NODAL, NOL11, NPAS2, NPHS1, NRCAM, NRG2, NTNG2, NTRK3, NUGGC, NUP210, NXN, PARD3, PAUPAR, PAX5, PAX7, PBX1,
PBX3, PCBP3, PCSK6, PCYT1A, PDCD5, PDCL3P5, PDE9A, PELI2, PEPD, PICSAR, PITRM1, PIWIL2, PKD1L2, PLA2G4D, PLAG1, PLEKHG1, PLEKHG4B, PLPP1, PNLDC1, PNMA2, PNPLA1, POPDC1, POU4F3, POU6F2, PPARG,
PPL, PPP1R13B, PRDM16, PRDM2, PRKAG2, PRKCE, PRKCH, PRKCZ, PRPF31, PRRX2, PTGIS, PTPRE, PYY, QPCT, RAB39A, RALGPS1, RAPGEF4, RAPH1, RASGRF1, RBBP6, RBFOX3, RBM44, RBM47, RBPJ, RBPMS,
RCAN3, RFLNA, RGS12, RGS9, RHEX, RHO, RIPK4, RN7SKP276, RN7SL149P, RN7SL271P, RN7SL451P, RNA5SP112, RNA5SP161, RNA5SP259, RNA5SP298, RNF212, RNF220, RNU1-4, RNU5D-1, RNU6-1, RNU7-1, RNY1P1, RNY4P24, RP1, RPGR,
RPL39P31, RPS6KA2, RRAS2, RSPO1, SALL3, SCAPER, SCAT1, SCML4, SCUBE2, SDK2, SEPTIN5, SETD7, SFXN1, SIM2, SKAP1, SLC16A10, SLC25A3P1, SLC26A8, SLC35D4, SLC41A2, SLC45A1, SLIT1, SMAD9, SMCO4P1, SMPD4P1,
SNORA31, SNORD118, SNORD51, SNRPCP18, SNX31, SOBP, SORBS2, SPATS1, SPSB1, SREBF2-AS1, SRRM3, SS18L2P1, SYNE2, SYTL3, TACC1, TACC2, TANC1, TAT, TBC1D1, TBC1D16, TBC1D8, TBCA, TCERG1L, TCF7L1, TCF7L2,
TCP11, TDRD1, TDRD10, TDRD12, TDRD9, TERB1, TIAM2, TIMP2, TLE3, TLL2, TLX1, TMC2, TMCO4, TMEFF2, TNFRSF10C, TNFRSF11A, TNFRSF9, TNRC6A, TNRC6C, TPH1, TPM1, TPST1, TRERF1, TRIM2, TRIM71,
TRIM9, TSHZ2, TTLL6, UBE2E1, ULBP3, UMODL1, UNCX, VASH2, VAV2, VGLL4, VIPR2, VSNL1, WDR93, WI2, WNK2, WNT4, XTBD1P2, YY1P1, Y_RNA.223, ZC3H12D, ZIC5, ZMIZ1, ZNF536
